Vinblastine
Homo sapiens, Enrichr library IDG Drug Targets 2022

Set type: protein targets of a drug or compound
Resource: https://drugcentral.org/

Genes (16):
- TUBB6 (tubulin beta 6 class V)
- TUBB (tubulin beta class I)
- TUBB3 (tubulin beta 3 class III)
- MAOB (monoamine oxidase B)
- TUBB8 (tubulin beta 8 class VIII)
- ABCC1 (ATP binding cassette subfamily C member 1 (ABCC1 blood group))
- TUBB2B (tubulin beta 2B class IIb)
- ABCC10 (ATP binding cassette subfamily C member 10)
- ABCB1 (ATP binding cassette subfamily B member 1)
- ABCC2 (ATP binding cassette subfamily C member 2)
- ALOX15 (arachidonate 15-lipoxygenase)
- TUBB1 (tubulin beta 1 class VI)
- TBXAS1 (thromboxane A synthase 1)
- TUBB4B (tubulin beta 4B class IVb)
- TUBB4A (tubulin beta 4A class IVa)
- TUBB2A (tubulin beta 2A class IIa)
